decreased cell population growth
Schizosaccharomyces pombe, PomBase single-locus phenotype annotations

A cell population phenotype in which cell population growth is decreased relative to normal. Decreased growth may reflect a reduced growth rate (i.e. slower growth), growth that occurs to a lesser extent than normal, or both. Cell population growth refers to an increase in the number of cells in the population as individual cells grow and divide.

Identifier: FYPO:0000046
Synonyms: reduced cell population growth
Parent terms: is a abnormal cell population growth; is a viable cell population
Child terms with annotated genes: decreased cell population growth following spore germination (8); decreased cell population growth during nitrogen starvation (4); decreased extent of cell population growth (2); decreased vegetative cell population growth (2666)
Further genes annotated only to more specific terms: 2610

Genes whose perturbation gives this phenotype (72):
- rho1 (Rho family GTPase Rho1): rho1-G15V,C199R (amino_acid_mutation, Overexpression, cell growth assay) PMID:9781874
- npr3 (Npr2/3 complex subunit Npr3): npr3delta (deletion, cell growth assay) PMID:27227887
- rsv1 (DNA-binding transcription repressor Rsv1): rsv1+ (wild_type, Overexpression, cell growth assay) PMID:23695302
- toe3 (transcription factor): toe3+ (wild_type, Overexpression, cell growth assay) PMID:23695302
- scr1 (DNA-binding transcription repressor, glucose sensing, Scr1): scr1+ (wild_type, Overexpression, cell growth assay) PMID:23695302
- res2 (MBF transcription factor complex subunit Res2): res2+ (wild_type, Overexpression, cell growth assay) PMID:23695302
- SPOM_SPCC965.10 (transcription factor): SPCC965.10+ (wild_type, Overexpression, cell growth assay) PMID:23695302
- SPOM_SPCC417.09C (transcription factor): sdr1+ (wild_type, Overexpression, cell growth assay) PMID:23695302
- bdp1 (transcription factor TFIIIB complex subunit Bdp1): bdp1+ (wild_type, Overexpression, cell growth assay) PMID:23695302
- pcr1 (DNA-binding transcription factor Pcr1): pcr1+ (wild_type, Overexpression, cell growth assay) PMID:23695302
- nht1 (Ino80 complex HMG box subunit Nht1): nht1+ (wild_type, Overexpression, cell growth assay) PMID:23695302
- esc1 (transcription factor Esc1): esc1+ (wild_type, Overexpression, cell growth assay) PMID:23695302
- cdc10 (DNA-binding transcription factor, MBF transcription factor complex subunit Cdc10): cdc10+ (wild_type, Overexpression, cell growth assay) PMID:23695302
- fkh2 (DNA-binding forkhead transcription factor Fkh2): fkh2+ (wild_type, Overexpression, cell growth assay) PMID:23695302
- mbx2 (MADS-box transcription factor): mbx2+ (wild_type, Overexpression, cell growth assay) PMID:23695302
- cbf12 (DNA-binding transcription factor, CBF1/Su(H)/LAG-1 family Cbf12): cbf12+ (wild_type, Overexpression, cell growth assay) PMID:23695302
- gaf1 (DNA-binding transcription factor, nutrient sensing, zf-GATA-type Gaf1): gaf1+ (wild_type, Overexpression, cell growth assay) PMID:23695302
- zip1 (DNA-binding transcription factor Zip1): zip1+ (wild_type, Overexpression, cell growth assay) PMID:23695302
- atf31 (DNA-binding transcription factor Atf31): atf31+ (wild_type, Overexpression, cell growth assay) PMID:23695302
- rsv2 (DNA-binding transcription factor Rsv2): rsv2+ (wild_type, Overexpression, cell growth assay) PMID:23695302
- toe2 (protein toe2): toe2+ (wild_type, Overexpression, cell growth assay) PMID:23695302
- lam2 (guanyl-nucleotide exchange factor Lam2): lam2delta (deletion, cell growth assay) PMID:27227887
- fep1 (Fe-sensing transcription factor Fep1): fep1+ (wild_type, Overexpression, cell growth assay) PMID:23695302
- ams2 (GATA-type transcription factor Ams2): ams2+ (wild_type, Overexpression, cell growth assay) PMID:23695302
- thi5 (DNA-binding transcription factor Thi5): thi5+ (wild_type, Overexpression, cell growth assay) PMID:23695302
- rst2 (DNA-binding transcription factor, glucose starvation sensing, Rst2): rst2+ (wild_type, Overexpression, cell growth assay) PMID:23695302
- gtr1 (Gtr1/RagA G protein Gtr1): gtr1delta (deletion, cell growth assay) PMID:27227887
- map1 (DNA-binding transcription factor, MADS-box Map1): map1+ (wild_type, Overexpression, cell growth assay) PMID:23695302
- fil1 (zf-GATA type transcription factor): fil1+ (wild_type, Overexpression, cell growth assay) PMID:23695302
- SPOM_SPBC16G5.17 (transcription factor): SPBC16G5.17+ (wild_type, Overexpression, cell growth assay) PMID:23695302
- bqt4 (integral nuclear inner membrane protein Bqt4): bqt4+ (wild_type, Overexpression, cell growth assay) PMID:23695302
- mat1-Mc (M-specific transcription factor Mc): mat1-Mc+ (wild_type, Overexpression, cell growth assay) PMID:23695302
- rep1 (MBF transcription factor activator Rep1): rep1+ (wild_type, Overexpression, cell growth assay) PMID:23695302
- deb1 (DNA-binding transcription factor Deb1/Rdp1): deb1+ (wild_type, Overexpression, cell growth assay) PMID:23695302
- SPOM_SPCC320.03 (transcription factor): rgt1+ (wild_type, Overexpression, cell growth assay) PMID:23695302
- toe4 (transcription factor): toe4+ (wild_type, Overexpression, cell growth assay) PMID:23695302
- prt1 (transcription factor): prt1+ (wild_type, Overexpression, cell growth assay) PMID:23695302
- sak1 (DNA-binding transcription factor Sak1): sak1+ (wild_type, Overexpression, cell growth assay) PMID:23695302
- pho7 (transcription factor Pho1): pho7+ (wild_type, Overexpression, cell growth assay) PMID:23695302
- hsr1 (DNA-binding transcription factor Hsr1): hsr1+ (wild_type, Overexpression, cell growth assay) PMID:23695302
- atf21 (Atf-CREB family transcription factor Atf21): atf21+ (wild_type, Overexpression, cell growth assay) PMID:23695302
- moc3 (DNA-binding transcription factor Moc3): moc3+ (wild_type, Overexpression, cell growth assay) PMID:23695302
- pap1 (DNA-binding transcription factor, oxidative stress-responsive Pap1/Caf3): pap1+ (wild_type, Overexpression, cell growth assay) PMID:23695302
- zas1 (transcription regulator Zas1): zas1-cdelta98-261 (other, Not assayed or wild type, cell growth assay) PMID:29735745; zas1+ (wild_type, Overexpression, cell growth assay) PMID:23695302
- ppr10 (protein Ppr10): ppr10delta (deletion, cell growth assay) PMID:28334955
- SPOM_SPBC56F2.05C (transcription factor): SPBC56F2.05c+ (wild_type, Overexpression, cell growth assay) PMID:23695302
- SPOM_SPAC25B8.11 (transcription factor): SPAC25B8.11+ (wild_type, Overexpression, cell growth assay) PMID:23695302
- sep1 (DNA-binding forkhead transcription factor Sep1): sep1+ (wild_type, Overexpression, cell growth assay) PMID:23695302
- hsf1 (DNA-binding transcription factor Hsf1): hsf1+ (wild_type, Overexpression, cell growth assay) PMID:23695302
- toe1 (protein toe1): toe1+ (wild_type, Overexpression, cell growth assay) PMID:23695302
- prz1 (calcineurin-responsive transcription factor Prz1): prz1+ (wild_type, Overexpression, cell growth assay) PMID:23695302
- SPOM_SPAC2H10.01 (transcription factor): SPAC2H10.01+ (wild_type, Overexpression, cell growth assay) PMID:23695302
- phx1 (DNA-binding transcription factor, stationary phase-specific Phx1): phx1+ (wild_type, Overexpression, cell growth assay) PMID:23695302
- mpa1 (protein Mpa1): mpa1delta (deletion, cell growth assay) PMID:28334955
- gtr2 (RagC/D GTPase Gtr2): gtr2delta (deletion, cell growth assay) PMID:27227887
- fhl1 (DNA-binding forkhead transcription factor for ribosomal proteins Fhl1): fhl1+ (wild_type, Overexpression, cell growth assay) PMID:23695302
- sfp1 (transcription factor Sfp1): sfp1+ (wild_type, Overexpression, cell growth assay) PMID:23695302
- cuf1 (Cu-sensing transcription factor Cuf1): cuf1+ (wild_type, Overexpression, cell growth assay) PMID:23695302
- sfc2 (transcription factor TFIIIA): sfc2+ (wild_type, Overexpression, cell growth assay) PMID:23695302
- loz1 (zf-C2H2 type transcription factor): loz1+ (wild_type, Overexpression, cell growth assay) PMID:23695302
- php2 (CCAAT-binding factor complex subunit Php2): php2+ (wild_type, Overexpression, cell growth assay) PMID:23695302
- prr1 (stress-responsive DNA-binding transcription factor Prr1): prr1+ (wild_type, Overexpression, cell growth assay) PMID:23695302
- npr2 (Npr2/3 complex subunit Npr2): npr2delta (deletion, cell growth assay) PMID:27227887
- klf1 (DNA-binding transcription factor, zf-fungal binuclear cluster type Klf1): klf1+ (wild_type, Overexpression, cell growth assay) PMID:23695302
- ste11 (DNA-binding transcription factor Ste11): ste11+ (wild_type, Overexpression, cell growth assay) PMID:23695302
- sre2 (membrane-tethered transcription factor): sre2+ (wild_type, Overexpression, cell growth assay) PMID:23695302
- SPOM_SPAC19B12.07C (zinc finger protein): SPAC19B12.07c+ (wild_type, Overexpression, cell growth assay) PMID:23695302
- asc1 (methionyl and glutamyl-tRNA synthetase cofactor): asc1delta (deletion, cell growth assay) PMID:31285271
- SPOM_SPAC3H8.08C (transcription factor): SPAC3H8.08c+ (wild_type, Overexpression, cell growth assay) PMID:23695302
- res1 (MBF transcription factor complex subunit Res1): res1+ (wild_type, Overexpression, cell growth assay) PMID:23695302
- ace2 (DNA-binding transcription factor Ace2): ace2+ (wild_type, Overexpression, cell growth assay) PMID:23695302
- cbf11 (DNA-binding transcription factor, CBF1/Su(H)/LAG-1 family Cbf11): cbf11+ (wild_type, Overexpression, cell growth assay) PMID:23695302
